# negative regulation of natural killer cell chemotaxis

Organism: Mus musculus
Source: Gene Ontology annotations
Aspect: biological process
Evidence codes: IEA electronic annotation; ISO sequence orthology

Any process that stops, prevents or reduces the frequency, rate or extent of natural killer cell chemotaxis.

Genes annotated directly (2):
- Ccl2 (C-C motif chemokine ligand 2): involved in, ISO
- Klrk1 (killer cell lectin-like receptor subfamily K, member 1): involved in, IEA

Identifier: GO:2000502
Parent terms: is a negative regulation of lymphocyte chemotaxis; is a regulation of natural killer cell chemotaxis
Regulates: negatively regulates natural killer cell chemotaxis
